# Zfp988 (zinc finger protein 988)

Organism: Mus musculus
Source: DoRothEA, low-confidence levels D and E
Confidence scale: A (highest, curated) to E (lowest, predicted from motifs or co-expression)

Confidence E, positive mode of regulation (220):
2510002D24Rik, 4933405L10Rik, 4933427D14Rik, Aamdc, Acbd4, Add1, Aip, Akt3, Alkbh1, Ampd3, Amz2, Anapc16, Anks3, Apbb1, Arhgap10, Arhgef17, Arhgef25, Arl3, Arl6ip4, Bivm, Brd3os, Cacnb1, Caml, Cbx7, Ccnb1ip1,
Cdadc1, Cdipt, Cdk9, Cdkn1b, Cep68, Cers5, Cfap36, Cln5, Clpb, Commd6, Copg1, Cramp1, Crtap, Crtc3, Cry2, Cryzl1, Csnk1e, Ctsb, Ctsf, Czib, Dcp1b, Dhcr7, Dipk1b, Dnajc18, Dph7,
Dtx3, Efemp2, Efhd1, Eid2b, Eif3f, Eif3g, Eif3h, Eif3l, Eif4enif1, Emd, Enkd1, Eno2, Epc1, Ercc5, Evc2, Ezh1, Fbxo31, Fbxw4, Fcgr2b, Fcgr3, Fkbp8, Flt3l, Fmc1, Fxyd1, Gon4l,
Gprasp1, Grik5, Gtf2ird2, H2aj, H2az2, Habp4, Hand2, Helq, Hid1, Hrc, Il11ra1, Il11ra2, Ilkap, Ing1, Inpp5a, Iscu, Kank2, Kat8, Klhdc1, Lama5, Lamb2, Lgi4, Lims2, Lrch1, Lrch2,
Maf1, Magi2, Maml1, Map3k3, Map7d3, Mast2, Mecp2, Mill1, Mill2, Mob2, Mrps21, Mutyh, Naca, Nacad, Negr1, Nek9, Nenf, Nfatc4, Ngdn, Npr2, Nr2f2, Nt5c3b, Numbl, P4hb, Parl,
Parp6, Pcbp4, Pcnp, Pde1a, Pfdn5, Phf1, Phf2, Piwil4, Pkd2, Plcg1, Pou6f1, Ppif, Ppp1r3f, Prkra, Prpf3, Prrt1, Rab11fip3, Radil, Rbm47, Rgs11, Rnf180, Rnf5, Rpl14, Rpl19, Rpl22,
Rpl29, Rpl37, Rpl4, Rps25, Rps27rt, Rragb, Rras, Sarnp, Scamp2, Scmh1, Sgf29, Slc25a38, Snrpn, Sobp, Sorbs3, Spata6, Spry2, Ssbp2, St6galnac6, Stmn4, Taf3, Tars3, Tcea2, Tceal1, Terf2ip,
Thap7, Thoc1, Thyn1, Timm9, Tmem240, Tmem50b, Tmem8b, Tmod2, Tnfsf12, Tns2, Tomm7, Trpc1, Trpv4, Tsc22d1, Tspyl2, Ttf1, Tubg2, Tulp3, Uimc1, Usp13, Uvrag, Vamp2, Vdac1, Vps72, Wnt6,
Xpa, Zbtb4, Zc3h10, Zcwpw1, Zfand1, Zfp2, Zfp251, Zfp28, Zfp358, Zfp438, Zfp637, Zfp647, Zfp7, Zfp763, Zfp9, Zkscan14, Zkscan17, Zrsr2-ps1, Zscan18, Zscan21
